Organism: Homo sapiens
Source: ChEA3 tissue library, skin
Content: genes co-expressed with the factor in samples of this tissue

Co-expressed genes (300):
CD4, ATG3P1, CLEC4GP1, GRAP2, MTND5P25, PIK3R6, ZAP70, KCNC3, TNFRSF1B, TRBV15, CD300LB, MRPL40P1, RP11-678B3.1, CTD-2336H13.1, CAMK1D, SPOCK2, KRTAP10-5, HEATR9, H2BP6, NXT1P1, LINGO4, SPI1, TRBV30, TLR9, MROH5,
LCNL1, RP3-406A7.1, MYO15B, AC079325.6, RP11-368J21.4, RP11-203M5.6, GPR152, PGBD4P1, AC026150.6, IGKV1D-37, MTCO1P30, AC136616.3, TTTY25P, C7orf33, RP1-13D10.2, THEM7P, FOXI2, CDK2AP2P2, FGF21, TBATA, CAPNS1P1, TNP2, KRTAP29-1, IGHD3-16, CRIPTOP5,
ASB10, OR2A12, OPN1LW, CTC-422A18.1, RP11-529A4.12, KRT16P1, IGHV1OR16-1, RP11-1379J22.7, AP000889.1, PROP1, REG3A, OR2AE1, ENPP7P9, TSPY13P, KCNK10, CICP14, CTD-2358C21.2, RP11-81A1.8, COX6B1P2, SPAG11A, UBQLN1P1, AC005626.3, RP4-630C24.1, KLF2P3, RP11-232A1.2,
CTA-369K23.1, CELA1, TSPY1, RPS12P10, IL31, WFDC9, PABPC1P8, RP11-548K12.5, VENTXP7, AC016696.1, CLUHP1, RBMY2XP, RP5-1014O16.9, RP11-88L20.1, GP9, OR2M5, RP5-1014O16.1, RP11-131M6.3, SLC25A20P1, RP11-432M8.5, COX4I2, RP11-627K11.5, AP005242.1, SHC2, RTP1,
MARK2P14, RP11-597A11.3, OR8I1P, TRPC6P1, RPL6P5, RP11-386M24.5, RP11-688D15.2, DCANP1, SIGLECL1, USP17L11, RP11-747H12.1, ARAFP1, RP11-632K21.6, ZNF847P, CD177P1, FEM1AP4, RP11-438O11.1, AC017028.1, RP11-775E10.1, CTC-369M3.1, MTCO1P52, MRPS16P2, REG1A, MTCO2P32, PRR12,
IMMP1LP3, OR52U1P, CEACAM20, CACNG3, HBBP1, OR2T7, RP11-399L7.3, TSPY12P, GPR139, OR4A13P, RP11-8L8.1, FKBP4P8, IRF5P1, SAGE4P, AC026369.1, CICP24, RP11-294C11.7, CICP8, AF146191.8, WASF1P1, MEP1AP4, RP11-598O8.1, OR13A1, NXPE2P1, TKTL2,
SBK3, RP5-1025A1.2, RP11-393N21.1, OR5G1P, TSPY11P, SRMP1, PRR23D1, OR5J1P, GABRB2, OR10D5P, OR10C1, ITIH1, AC018865.5, CH507-9B2.2, OR5B2, KRT18P16, OR1P1, MOXD2P, ALOX15P2, TSPY8, TUBA5P, MC3R, PTBP1P, GRPEL2P3, PLCB2,
RP11-361M10.3, CICP17, RP11-147B8.4, MMP26, PRR23D2, RP11-478C6.1, DUX4L16, MTND4P2, TRPC7, NANOS2, DUX4L52, RPS29P26, YBX1P5, REG3G, SLC29A4P2, RP3-369A17.2, CDC14C, OR2L9P, OR56A4, CTC-260E6.7, LL22NC03-84E4.13, CEACAMP5, ATP5F1AP4, FAM90A24, ATP6V1G1P2,
RP1-202I21.3, RP11-12A20.8, HTR3C, NBPF21P, SALL1P1, RBMY1A1, ANHX, GFRA2, CTRB1, OR8D4, PHB1P20, SIGLEC28P, REG4, SIX6, RP11-419N10.5, CH507-254M2.6, RP11-14I2.2, OPN4, SPANXN1, HNRNPA3P5, C20orf173, Z95704.3, CIB3, IGHVIV-44-1, CTD-2557P19.4,
CLUHP5, DMP1, RP11-670N15.2, MESP1, OR8K2P, OR5T2, IGHV3-76, TUBB7P, CACNG2, GLDCP1, RP11-146P2.1, RP11-1236K1.8, IGKV2-23, RP11-684B2.3, CT476828.21, CT476828.5, LL22NC03-23C6.15, IL25, MUC2, HTR6, NXPH3, RP11-310K10.1, RP11-91K8.4, NDUFA3P6, EFCAB8,
AC008984.6, AC007274.5, RP11-321E2.6, RP11-92C4.4, RHO, ANKRD60, USP17L10, VN1R32P, RP11-665E10.1, ABHD17AP8, ARF1P1, RP11-293F5.8, AC018712.2, OR7E96P, RNASEH1P1, RP11-40B20.1, PPP1R10P1, RP11-45H22.1, RP11-504E21.1, RP3-465N24.5, RETNLB, OR6Y1, CA5AP1, CTD-2267D19.7, AC105052.1,
CCDC87, RP11-368M16.6, RP11-134E15.1, CDY2B, NPAP1P7, PRSS29P, RP11-632K20.6, OPALIN, LILRA3, SLC26A9, ISM2, KRT125P, TRIM40, CTB-60E11.11, HLA-DPA3, RP11-449D8.3, AC130360.7, RPS23P1, RP11-432M8.21, CDY7P, RP11-472G23.3, CNBD1, RP11-567B20.2, CBLN2, RP11-812E19.12

Transcription factor: FOXP3 (forkhead box P3)
